Thalassemia
Homo sapiens, Enrichr library DisGeNET

Set type: genes associated with a disease
Resource: https://www.disgenet.org

Genes (81):
ACVR2B AHSP AP5Z1 APOE ARID1B ATRX BCL11A CD177 CD1B CD1C CD34 CHMP2B COL9A1 COL9A2 COL9A3 COMP CRP CSF3 CYP2E1 CYP3A4 DLL1 DLX4 DMRT1 EPO G6PD
GATA1 GDF15 GGT1 GGT2P GGTLC3 GGTLC4P GGTLC5P GH1 GSR HAMP HBA1 HBA2 HBB HBD HBFQTL2 HBG1 HBG2 HBZ HFE HLA-A HPGDS IFNA2 IFNL3 IGF1 IGHG3
IL3 ITGB1 JAK2 KLF1 LILRA5 LILRB1 MYH9 NPRL3 PGD PMCH PPP1R15A PSMA5 PSMB6 RAD21 RUNX1 SCN8A SCT SEA SLC11A2 SLC17A5 SLC40A1 SLC4A1 TFRC TMPRSS6 TNF
TNFRSF8 TSPYL1 UGT1A1 VDR YY1 ZFPM1
